Term: glycogen storage disease III
Species: Homo sapiens
Database: DISEASES (Jensen lab), knowledge channel; confidence from 1 to 5
Description: A glycogen storage disease that is characterized by an accumulation of abnormal glycogen with short outer chains and that has material basis in homozygous or compound heterozygous mutation in the AGL gene, which encodes the glycogen debrancher enzyme, on chromosome 1p21.
Identifier: DOID:2748
Synonyms: amylo-1,6-glucosidase deficiencies; Amylo 1,6 Glucosidase Deficiency; Cori's Disease; Cori Disease; Coris Disease; Debrancher deficiencies
Parent terms: is a autosomal recessive disease; is a glycogen storage disease

Genes annotated directly (1):
- AGL (amylo-alpha-1,6-glucosidase and 4-alpha-glucanotransferase): confidence 5, MedlinePlus
